Organism: Schizosaccharomyces pombe
Source: Gene Ontology annotations
Aspect: biological process
Evidence codes: IMP mutant phenotype

Genes annotated directly (1):
- scd1 (RhoGEF Scd1): involved in, IMP PMID:11063680

Further genes annotated to more specific terms (4):
asp1, cut12, pim1, SPOM_SPBC577.03C

GO term: regulation of mitotic spindle organization
Any process that modulates the rate, frequency or extent of the assembly, arrangement of constituent parts, or disassembly of the microtubule spindle during a mitotic cell cycle.
Identifier: GO:0060236
Synonyms: regulation of mitotic spindle organisation
Parent terms: is a regulation of spindle organization
Regulates: regulates mitotic spindle organization
Child terms with annotated genes: positive regulation of mitotic spindle organization (1); regulation of mitotic spindle elongation (spindle phase three) (1); regulation of mitotic spindle assembly (3)
